GO term: endothelin receptor signaling pathway
Species: Canis lupus familiaris
Database: Gene Ontology annotations
Description: A G protein-coupled receptor signaling pathway initiated by endothelin binding to its receptor on the surface of a target cell, and ending with the regulation of a downstream cellular process, e.g. transcription.
Identifier: GO:0086100
Parent terms: is a G protein-coupled receptor signaling pathway
Aspect: biological process
Evidence codes: IBA biological aspect of ancestor; IEA electronic annotation; ISS sequence or structural similarity

Genes annotated directly (5):
- EDN1 (endothelin 1): involved in, ISS; IEA
- EDNRA (endothelin receptor type A): involved in, IBA; IEA
- EDNRB (endothelin receptor type B): involved in, IBA; IEA; ISS
- GNA11 (G protein subunit alpha 11): involved in, IEA
- PTK2B (protein tyrosine kinase 2 beta): involved in, IEA
